Organism: Homo sapiens
Source: Enrichr library lncHUB lncRNA Co-Expression
Set type: genes whose expression correlates most with the named gene across public RNA-seq samples
Resource: https://amp.pharm.mssm.edu/lnchub/

Genes (100):
KCNIP1 HEPACAM DBX2 DCLK2 DNER DPF3 MAPK4 PCDHGB6 NIM1K MLC1 GPM6A GPR37L1 SFXN5 PCDHGB4 MT3 PCDHGB5 CADM4 DPYSL2 PTPRZ1 PCDHGA5 PCDHGA4 SPARCL1 MAP1B TSC22D4 VXN
APOA4 LSAMP FOXG1 DTNA NRCAM JAM2 FEZ1 PCDHGB2 OLFM2 SCRG1 MIR9-1HG POU3F2 FAM107A FGF1 PCDHGB7 PPP2R2B ATP1B2 PCDHGA1 JAKMIP2 PCDHGC3 ARNT2 PCDHGA11 SMOX DENND2A PMP2
GNA12 FAM131B GPRC5B RAB41 CTNND2 GAP43 CERS1 PCDHGA7 TUBB2A TIMP4 PCDHGC5 FMN2 RFX4 QKI BAALC TPST1 PCDHGB1 DPYSL5 PSRC1 APBA2 NLGN3 SNN TRIM9 PCDHGA3 TUBB2B
PCDHGA8 PCDHGA10 PCDHGA6 GPM6B SCHIP1 ALPI RGMA GDF1 SLC1A3 IQCJ-SCHIP1 PCDHGC4 PCDHGA12 CACNG7 GALNT15 PCDHGB3 HEPN1 TTYH1 GFAP SYT11 CLIP2 SEPTIN7 PDE4B CORO2B PCDHGA9 PCDHGA2

Set: LINC00396
